Set: lipoatrophic diabetes
Species: Homo sapiens
Database: Harmonizome dataset DISEASES Text-mining Gene-Disease Association Evidence Scores
Description: A type 2 diabetes that involves severe lipodystrophy in addition to the traditional signs of diabetes. (Human Disease Ontology, DOID_11712)
Set type: disease
Association: gene-disease associations from automated text-mining of biomedical literature
Measurement: association by text-mining

Genes (21):
LEP, INS, INSR, PDE3B, CAVIN1, BSCL2, ADRB3, FOXO4, IRS1, LPL, FOXP2, UCP2, IRS2, PIDD1, CYP11B2, PPARG, C3, CCR2, CAV1, APOB, TNF
